# glucose homeostasis

Organism: Xenopus tropicalis
Source: Gene Ontology annotations
Aspect: biological process
Evidence codes: IBA biological aspect of ancestor; IEA electronic annotation; ISS sequence or structural similarity

Any process involved in the maintenance of an internal steady state of glucose within an organism or cell.

Genes annotated directly (5):
- bglap (bone gamma-carboxyglutamate protein): acts upstream of or within, ISS
- insr (insulin receptor): involved in, IBA
- selenot (selenoprotein T): acts upstream of or within, ISS
- rfx6 (regulatory factor X6): involved in, IBA
- aspscr1 (alveolar soft part sarcoma chromosome region, candidate 1): involved in, IBA

Genes annotated directly: acts upstream of or within, IEA (5):
ptpmt1, gck, stk11, tmem240, akr1a1

Further genes annotated to more specific terms (17):
- cyp7a1 (cytochrome P450 family 7 subfamily A member 1)
- foxo1 (forkhead box O1)
- gcg (glucagon)
- gckr (glucokinase regulator)
- hk1 (hexokinase 1)
- hk3 (hexokinase 3)
- hkdc1 (hexokinase domain containing 1)
- hkdc1l (hexokinase domain containing 1 like)
- igf1r (insulin like growth factor 1 receptor)
- LOC100492955 (hexokinase-2)
- LOC100493823
- pck1 (phosphoenolpyruvate carboxykinase 1)
- pck2 (phosphoenolpyruvate carboxykinase 2 (mitochondrial))
- ptprn (protein tyrosine phosphatase receptor type N)
- ptprn2 (protein tyrosine phosphatase receptor type N2)
- slc39a14 (solute carrier family 39 (zinc transporter), member 14)
- usf1 (upstream transcription factor 1)

Identifier: GO:0042593
Parent terms: is a carbohydrate homeostasis
Child terms with annotated genes: intracellular glucose homeostasis (19)
